Set: Precursor B-Cell Lymphoblastic Leukemia
Species: Homo sapiens
Database: Harmonizome dataset DisGeNET Gene-Disease Associations
Link: https://www.disgenet.org/browser/0/1/0/C0862030
Set type: disease
Association: gene-disease associations curated from genetic association studies
Measurement: genetic association by data aggregation from genome-wide association and other genetic association studies

Genes (1016):
A1CF, A2ML1, ABCB1, ABCB6, ABCC1, ABCC11, ABCC2, ABCC4, ABCC8, ABCG2, ABL1, ACE, ACKR3, ACTG1, ACTN4, ADA, ADAMTS18, ADAMTSL5, ADIPOQ, ADM, ADRA1A, ADRA2B, ADRB2, AFF1, AFF3,
AFF4, AGFG1, AHI1, AHRR, AICDA, AIF1L, AIFM2, AKT1, ALB, ALK, ALOX5, ANG, ANKS1B, ANP32B, ANPEP, ANXA2, APAF1, AREG, ARHGAP24, ARHGEF12, ARID3A, ARID5B, ARNT, ARR3, ASIP,
ASNS, ASPA, ASPG, ASPM, ASRGL1, ATF7IP, ATG5, ATM, ATN1, ATP11A, ATP11C, ATR, ATRAID, AURKA, AURKB, AUTS2, AXL, B3GAT1, BAALC, BACH2, BAG4, BANK1, BAX, BCL11A, BCL11B,
BCL2, BCL2L11, BCL6, BCL9, BCOR, BCR, BECN1, BHMT, BID, BIRC2, BIRC7, BLID, BLM, BLNK, BMI1, BMP6, BRAF, BRCA1, BRCA2, BRS3, BST1, BST2, BTG1, BTK, BTLA,
BUB1, BUB1B, BUB3, C3, CALCA, CALM1, CALM2, CALM3, CALR, CAMP, CAPG, CARD8, CASC3, CASP10, CASP2, CASP3, CASP8, CASP8AP2, CASR, CAST, CBFA2T3, CBFB, CBLB, CBLL2, CCDC88C,
CCK, CCL19, CCL2, CCL22, CCN1, CCN2, CCNA2, CCND1, CCR5, CCR6, CCR7, CCR9, CD14, CD19, CD1D, CD200, CD22, CD24, CD247, CD27, CD274, CD28, CD33, CD34, CD36,
CD38, CD40, CD44, CD47, CD52, CD58, CD6, CD7, CD70, CD79A, CD79B, CD80, CD81, CD86, CD8A, CD99, CDC20, CDC34, CDH11, CDH13, CDHR3, CDK2, CDK4, CDK6, CDKN1A,
CDKN1B, CDKN1C, CDKN2A, CDKN2B, CDKN2C, CDT1, CDX2, CEACAM1, CEACAM3, CEACAM5, CEACAM6, CEACAM7, CEBPA, CEBPE, CEP57, CEP72, CES1, CFDP1, CFL1, CFLAR, CFTR, CHD4, CHD8, CHEK1, CHST9,
CIB1, CIC, CISD1, CKAP4, CLEC12A, CLOCK, CMPK2, CNOT3, CNTNAP1, COBL, COL11A1, COL18A1, COLEC10, COX7A2L, COX8A, CPA2, CREB1, CREBBP, CRHR1, CRKL, CRLF2, CRP, CRY1, CRYZ, CSF1,
CSF1R, CSF2, CSF2RA, CSF3, CSF3R, CSPG4, CSRP2, CTSD, CTSG, CTTN, CXADR, CXCL10, CXCL12, CXCL13, CXCL8, CXCR3, CXCR4, CXCR5, CXCR6, CYBB, CYFIP1, CYP1A1, CYP1A2, CYP1B1, CYP2C8,
CYP2D6, CYP2E1, CYP3A4, CYP3A5, DAZAP1, DCK, DCLRE1C, DDC, DDR2, DDX23, DDX41, DEFB1, DEPDC5, DERL1, DHFR, DHX32, DIABLO, DKK2, DLL1, DLL4, DNER, DNM2, DNMT1, DNMT3A, DNTT,
DOCK8, DPP4, DPYD, DUSP8, DUX4, EBF1, EBI3, EBP, EDNRA, EEF1E1, EFNA5, EGF, EGFR, EGR4, EIF3A, EIF4E, EIF4G2, EIF5A, ELANE, ELK3, ELN, ELP2, ENG, ENO2, EP300,
EPHA1, EPHA3, EPHB2, EPHX1, EPO, EPOR, EPS15, ERBB2, ERCC1, ERCC2, ERG, ERVW-1, ETFA, ETV5, ETV6, ETV7, EVPL, EWSR1, EZH2, F10, F13A1, F2, F2R, F3, FADD,
FAM194C, FANCB, FANCD2, FAP, FAS, FAT1, FBLIM1, FBXW7, FCER2, FCGR2B, FCGRT, FCN2, FCRL1, FGF23, FGFR1, FGFR3, FHIT, FIGNL1, FIP1L1, FLI1, FLT1, FLT3, FLT3LG, FLT4, FMN2,
FOLH1, FOS, FOXM1, FOXO1, FOXO3, FOXO4, FOXP1, FPGS, FSCN1, FUS, FUT4, FZD9, FZR1, GADD45A, GAPDH, GAS6, GAS7, GATA1, GATA3, GCSAM, GDF15, GEM, GEMIN4, GFER, GFI1,
GGH, GH1, GHRH, GIPC2, GLI3, GLS, GML, GNA15, GNB1, GNG11, GOPC, GPATCH2L, GPR42, GRB10, GREB1, GRIA1, GRIK2, GSDMB, GSK3B, GSTK1, GSTM1, GSTM2, GSTO1, GSTO2, GSTP1,
GSTT1, GYPC, GZMA, GZMB, H2AZ1, H2BC12L, H4C1, H4C11, H4C12, H4C13, H4C14, H4C15, H4C16, H4C2, H4C3, H4C4, H4C5, H4C6, H4C8, H4C9, HAVCR2, HCFC1R1, HCK, HDAC1, HDAC3,
HDAC4, HDAC6, HDAC9, HDC, HERPUD1, HES5, HFE, HIF1A, HLA-A, HLA-B, HLA-C, HLA-DPB1, HLA-DQA1, HLA-DQB1, HLA-DRB1, HLA-DRB4, HLF, HLX, HMGA2, HMGB1, HMGN1, HMMR, HMOX1, HOXA10, HOXA11,
HOXA9, HOXB1, HOXB2, HOXB3, HOXB4, HOXB5, HOXB6, HOXB7, HOXB8, HOXB9, HOXD4, HP, HPGDS, HPRT1, HS3ST4, HSP90AA1, HSPA4, HSPB1, HSPB2, HSPB3, ICAM1, ID4, IDH1, IDH2, IDUA,
IFNA1, IFNA13, IFNB1, IFNG, IGF1, IGF1R, IGF2, IGF2BP1, IGF2BP3, IGFBP2, IGFBP3, IGFBP4, IGFBP7, IGH, IGL, IGLL1, IKZF1, IKZF2, IKZF3, IL10, IL11, IL15, IL16, IL17C, IL17D,
IL18, IL18R1, IL1A, IL1B, IL1RN, IL2, IL23A, IL24, IL27, IL2RA, IL2RG, IL3, IL3RA, IL4, IL6, IL6ST, IL7, IL7R, IMMT, IMPACT, ING2, INPP5D, INSR, IRF3, IRF4,
IRF8, IRX3, ISG20, ISYNA1, ITGAM, ITGB2, ITPA, ITPR1, JAK1, JAK2, JAK3, JCHAIN, JMJD1C, KAT2A, KAT6A, KCNH2, KDR, KIR2DL1, KIR3DL1, KIT, KL, KLF4, KLF5, KLRC4-KLRK1, KLRK1,
KMO, KMT2A, KMT2B, KMT2D, KRAS, KRT20, KRT7, LAG3, LAIR1, LAMC2, LAMP1, LAMTOR1, LAPTM5, LCK, LCN2, LCP2, LEF1, LEP, LEPR, LGALS1, LGALS3, LGMN, LHPP, LIG4, LMNA,
LMO1, LMO2, LOC102723407, LOC102724334, LOC102724971, LOC105379528, LONP1, LPAR2, LPL, LRP1, LRPPRC, LTA4H, LY96, LYL1, LYZ, MAFK, MAML2, MAP1LC3B2, MAP2K7, MAP3K7, MAPK1, MAPK3, MAPRE1, MAPRE2, MARCKSL1,
MBL2, MBP, MCL1, MCM2, MDK, MDM2, MDM4, MECOM, MEF2C, MEF2D, MERTK, MET, METTL14, METTL3, MGA, MLC1, MLLT1, MLLT10, MLLT3, MLLT6, MME, MMP1, MMP2, MMP9, MOGS,
MOS, MPEG1, MPL, MPO, MPP1, MRE11, MRPL28, MS4A1, MSH2, MSH3, MSH6, MSI2, MTA2, MTAP, MTHFR, MTOR, MTRR, MTSS1, MTTP, MUC1, MUL1, MVP, MXD3, MYB, MYC,
MYCN, MYDGF, NAMPT, NAT2, NBN, NCAM1, NDUFAF6, NEDD8, NEDD9, NET1, NFATC2, NFE2L3, NFIL3, NFKB1, NFKB2, NHLRC1, NKX2-5, NKX3-1, NLRP2, NMU, NOG, NOL3, NOTCH1, NOTCH2, NOTCH3,
NOTCH4, NPM1, NPPB, NPPC, NQO1, NR0B2, NR1I2, NR1I3, NR2C2, NR3C1, NRAS, NRP1, NRXN1, NSD2, NSUN2, NT5C2, NT5E, NUCLEOLIN, NUDC, NUDT15, NUP214, NXT1, OPN1LW, OPN1SW, OPRK1,
P2RY8, P4HB, PACRG, PAG1, PARP1, PAX5, PAX8, PBX1, PBX3, PBXIP1, PCBP4, PCDH10, PCM1, PCNA, PCSK9, PDE1A, PDGFB, PDGFRA, PDGFRB, PDIK1L, PDLIM5, PDLIM7, PEG10, PER3, PGAP1,
PHF6, PHGDH, PHOX2B, PICALM, PIGL, PIK3CA, PIK3CB, PIK3CD, PIK3CG, PIK3R3, PIM1, PIM2, PIP4K2A, PKNOX1, PLA2G4A, PLAT, PLEKHG2, PLK1, PLK4, PMAIP1, PMEL, PML, PNN, PNP, PNPLA3,
POLG2, POMC, POU2AF1, POU2F2, PPARA, PPARG, PPP1R13B, PRAME, PRDM14, PRDM9, PRDX4, PRF1, PRKAA1, PRKAA2, PRKAB1, PRKACA, PRKAR1A, PRKN, PRMT1, PRMT5, PROM1, PRRC1, PRSS1, PSEN1, PSG2,
PSMB6, PSMD12, PSMD2, PTEN, PTH, PTK2B, PTK7, PTN, PTP4A1, PTP4A2, PTP4A3, PTPN11, PTPN6, PTPRA, PTPRC, PTPRJ, PTX3, PVR, PYGL, QRSL1, RAB40B, RAB5C, RABGEF1, RAD50, RAG1,
RALGAPB, RAP1A, RAPGEF3, RARA, RASD1, RASSF1, RASSF10, RASSF6, RB1, RBPJ, RCSD1, REN, RFC1, RIT1, RMDN1, RMDN2, RMDN3, ROPN1L, ROR1, RPE65, RPS27, RPSA, RTEL1, RUNX1, RUNX1T1,
RXFP1, S100A4, S100A6, S100A8, SACM1L, SALL4, SCG2, SCLY, SCT, SCYL1, SELE, SELPLG, SEPTIN11, SEPTIN4, SEPTIN6, SERPINC1, SERPINE1, SET, SETD2, SFPQ, SFTPD, SH2B3, SHH, SIAH2, SIRT1,
SIX6, SLA, SLC12A9, SLC19A1, SLC22A2, SLC27A4, SLC29A2, SLC52A2, SLC7A5, SLCO1A2, SLCO3A1, SLCO6A1, SLIT2, SMAD3, SMAD7, SMARCA1, SMUG1, SMYD2, SNAP25, SNAP91, SNRNP200, SNX2, SOAT1, SOD2, SOX11,
SOX4, SP1, SP4, SPG7, SPHK2, SPIDR, SPN, SPP1, SRC, SRP54, SS18, SSBP2, SSTR4, ST8SIA6, STAP1, STAT3, STAT5A, STAT5B, STC1, STEAP1, STIL, STMN1, STYXL1, SUB1, SYBU,
SYK, TAC1, TACR1, TAF15, TAL1, TAL2, TARP, TBC1D9, TBL1XR1, TBPL1, TCF3, TCF4, TCF7, TCF7L1, TCF7L2, TCIRG1, TCL1A, TCL1B, TEF, TELO2, TERF2, TERF2IP, TERT, TFIP11, TFRC,
TG, TGFB1, THPO, THY1, TIMP1, TLR4, TLX1, TLX3, TMEM132D, TMSB4X, TNF, TNFRSF13C, TNFRSF1A, TNFRSF4, TNFRSF8, TNFSF10, TNFSF13, TNFSF8, TNNI3, TOM1, TOP2A, TP53, TP53INP1, TP63, TP73,
TPBG, TPD52, TPMT, TPPP2, TRA, TRB, TRD, TRG, TRIB1, TRIB2, TRIM13, TRIM33, TRIP13, TRPV1, TSGA10, TSLP, TTC12, TTK, TWIST2, TXN, TYMS, UBE2I, UCHL1, UCN, UGT1A1,
UHMK1, UHRF1, USP9X, UVRAG, VAV1, VCP, VEGFA, VEGFC, VPREB1, WBP1L, WDHD1, WEE1, WLS, WNT16, WNT3A, WNT5A, WT1, WWC1, WWOX, XPO1, XRCC1, XRCC4, YBX1, YY1, ZAP70,
ZBTB16, ZDHHC18, ZDHHC23, ZEB1, ZEB2, ZFP36L1, ZFP36L2, ZMAT4, ZMIZ1, ZMYM2, ZNF197, ZNF230, ZNF296, ZNF384, ZNF521, ZNHIT3
